Organism: Mus musculus
Source: CellMarker 2.0
Tissue: Liver
Condition: Liver Cancer

Marker genes (10):
- Ifitm3 (interferon induced transmembrane protein 3): review (PMID 32218989)
- Stellar: review (PMID 32218989)
- Prdm14 (PR domain containing 14): review (PMID 32218989)
- Pou5f1 (POU domain, class 5, transcription factor 1): reported as Oct4; review (PMID 32218989)
- Dazl (deleted in azoospermia-like): review (PMID 32218989)
- Nanog (Nanog homeobox): review (PMID 32218989)
- Nanos3 (nanos C2HC-type zinc finger 3): review (PMID 32218989)
- Fut4 (fucosyltransferase 4): review (PMID 32218989)
- Ddx4 (DEAD box helicase 4): review (PMID 32218989)
- Sox2 (SRY (sex determining region Y)-box 2): review (PMID 32218989)

Cell type: Germ cell, Liver, Liver Cancer
Cell Ontology: CL:0000586
Papers: Identification of primordial germ cell-like cells as liver metastasis initiating cells in mouse tumour models. Cell discovery 2020 (PMID 32218989)
